GO term: positive regulation of collagen fibril organization
Species: Homo sapiens
Database: Gene Ontology annotations
Description: Any process that activates or increases the frequency, rate or extent of collagen fibril organization.
Identifier: GO:1904028
Synonyms: positive regulation of collagen fibril organisation; positive regulation of fibrillar collagen organization; up regulation of collagen fibril organisation; up regulation of collagen fibril organization; up regulation of fibrillar collagen organization; up-regulation of collagen fibril organisation
Parent terms: is a positive regulation of extracellular matrix organization; is a regulation of collagen fibril organization
Regulates: positively regulates collagen fibril organization
Aspect: biological process
Evidence codes: IDA direct assay; IEA electronic annotation; IMP mutant phenotype; ISS sequence or structural similarity

Genes annotated directly (4):
- RB1 (RB transcriptional corepressor 1): involved in, ISS (occurs in aortic valve leaflet; part of aortic valve morphogenesis); IEA
- EFEMP2 (EGF-like fibulin extracellular matrix protein 2): involved in, ISS; IEA
- COLGALT1 (collagen beta(1-O)galactosyltransferase 1): involved in, IMP PMID:27402836
- TNXB (tenascin XB): involved in, IDA PMID:17033827

Complexes and other annotated entities (1):
- Tenascin-X complex: involved in, IDA PMID:17033827
